Gene set: Alcoholism
Species: Homo sapiens
Database: Harmonizome dataset GAD Gene-Disease Associations
Association: gene-disease associations curated from genetic association studies
Measurement: genetic association by data aggregation from genome-wide association and other genetic association studies

Genes (430):
PPP1R1C, ADH1C, NDST4, RPA2, ALDH1A1, NPY, CRHR1, GNAS, PCNX1, RAD52, USP53, ABL1, BDH2, TLN2, PRSS12, HTR3A, FBLN5, INTS12, QDPR, RPL34, FBLN2, SIMC1, TACR3, GAD1, CHRNA1,
MTIF2, GAR1, SLC2A14, MACROH2A1, TMEM132C, LEF1, FKBP5, TIFA, COL1A1, PDZD7, GHSR, SSTR5, FARS2, TRIB2, HMGA1, LRIT3, CCNT1, C15orf32, PTPRS, GRIK1, MANBA, CFI, GRIN2B, GUCY2D, ADH1A,
CHRND, COBLL1, RRH, TTL, AKR1C1, ERC1, MAOB, GRM4, NEFL, HNRNPA2B1, EEF1E1, GMPS, TBCK, APOE, PPM1G, ADAMTS13, KIF13B, LSP1, ZNF638, PTPRR, BDNF, SLC39A10, PTPRE, MSH2, OPRK1,
ALDH5A1, PAICS, HIP1, OR52A1, IL1B, OPRL1, GHRL, TSC2, LARP7, AIMP1, DKK2, XRCC5, ARSJ, RORB, DOCK2, ERCC4, HTR2C, MTRR, MYL5, HOMER2, SHC3, FYN, KANSL2, NPAS3, GLI2,
NRP1, NBEAL1, CNTN4, GABRA1, FGF5, ASPA, MYO16, METTL4, PAPSS1, BDKRB2, FARP2, CACNA1C, CXCR2, NDST3, IGF1R, SYNPO2, PCDH15, PTPRZ1, SELL, RRAS2, PTPRD, CREB1, MMP9, PRELP, FBN2,
AR, TBCE, ERC2, FAH, BNIP3, CHN1, LPCAT1, GRM5, TPH1, ARLN, HECW1, KRT1, BMPR1B, ENTPD4, CACNA1H, GRM8, PDE4D, PTPRM, FLNB, CHRNA4, SEZ6L, SLC6A2, CAV3, ACTN3, TRAM1L1,
GABRB2, METTL14, ESR1, PDE5A, LAMB1, MGAT5, MACROD2, UGDH, NPNT, TOP2B, AKR1C4, IRF8, SEC24B, PITX2, MUC7, GLUD1, EPHA7, CDH13, AKR1C3, CENPE, UGT8, CNBD1, NCAM2, MYO6, VWF,
ENTPD7, SGIP1, ACTN2, ETNPPL, ANK2, CXXC4, ITGA2, CACNB2, PDE4B, RBM5, FLT3, SLC6A4, NFKB1, KCND2, ST6GALNAC3, ZGRF1, PDE7B, PTPRN2, ZNF532, GLRB, ITGB2, GSK3B, COL4A2, GRIN2A, KCNMA1,
DLG4, PRKG1, NOS1, DRD3, ROBO2, MICU3, MAOA, CCKAR, CSMD2, FAF1, FABP2, DRD1, GSTZ1, CTNNA2, DYNC1I1, SYNGR1, UNC5C, ADH7, AFAP1L2, BUB1, PLA2G12A, ASIC2, HLF, PUS10, SLC9B2,
MAT1A, CHRM1, REN, CRHBP, GRK5, CASP6, PDE10A, SLC14A2, OSTC, HNMT, CHRNA5, HADH, SELE, ANKK1, NRXN1, ZFHX3, PKD1, ADH1B, NLGN1, RBM6, SEC24D, POU6F2, CDK5RAP2, CCKBR, MYOZ2,
SIX3, GABRG2, CAMK4, LHX6, COMT, ADAMTS8, ALPK1, SGCG, ACTN4, CHRNA3, TTC12, HTR2A, SYNPO, GAD2, LYPD6B, SURF1, GLRA3, COL4A3, CHRNA2, PRR5L, KIF5C, SDHAF3, NDNF, SGMS2, DRD4,
MICAL2, TNF, ADRB2, RFC1, PLEKHG1, CAMK2D, CD53, HCN1, MTHFR, AP1AR, OPRM1, MATN3, MCUB, VCAN, NCAM1, ARSA, ACTA1, MMD, IL1R1, DDO, SLC6A3, VWC2L, HOMER1, KLF10, IDO1,
PURB, TGFA, TPH2, PKNOX2, BTBD16, YWHAH, TBCA, TH, GABRA6, OPA3, PMF1, CYP2U1, TET2, DMP1, EHBP1, PLCE1, KRT76, CKAP2L, DSPP, EMB, WDR7, KIAA1191, LRPPRC, BCKDHB, FAM241A,
UBE2D3, FOXC2, PELP1, NAP1L4, LCLAT1, ARHGAP15, HAAO, DCC, REG3A, NRXN3, EYA2, SORBS1, CNR1, IL1RN, PRDM5, CARS1, EFHC1, RPA3, CPLX1, ADH5, COLQ, PIK3C2B, ELOVL5, PCLO, HTR3B,
FHIT, HIVEP1, MB21D2, NUFIP1, SOD1, ACE, ANKS1A, PTPRT, ADH4, SIGMAR1, CCK, CSRNP3, XPC, TGFB2, PPP2R2B, KCNH1, GABRR2, SLC37A3, RYR3, PDSS1, OXTR, GSTCD, TRAF7, MAD2L1, MEMO1,
GABRA2, DICER1, CYP2E1, PPA2, TGOLN2, ZFAND3, CPQ, NEFM, PTPRG, NEUROG2, ENPEP, TERF2, ERMN, SOX5, EGF, CHRM2, GRIK3, FEZ2, TCN2, DSCAML1, PRKCA, HGD, HTR1B, RAD51AP1, OPTC,
PRKG2, GOT1, CNGB1, LARGE1, ALDH2, GRM7, CCBE1, MBNL2, GRIN1, PRKRA, NTSR2, DLG1, ELOVL6, ATP7B, CUTC, LRP2, GALR1, SLC6A6, DRD2, GRIK4, CHRNB4, OSBPL5, GABRB3, MYO7A, IL1A,
DHFR, COL25A1, IMPG1, PTPRB, MTSS1
